# Brain Ischemia

Organism: Homo sapiens
Source: Harmonizome dataset DisGeNET Gene-Disease Associations
Set type: disease
Association: gene-disease associations curated from genetic association studies
Measurement: genetic association by data aggregation from genome-wide association and other genetic association studies

Genes (345):
EPOR PTGS2 CCL3 AKAP1 TNF VEGFA BCL2L1 RAC2 RB1 HSPA1B CD40 NRF1 CNR1 DDIT3 AIF1 AIFM1 LAMC2 CCR4 GRINA FGF1 FAIM2 ALB NAMPT LEMD3 IL10RB
MMP13 CASP3 ADD3 APEX1 CTSC BBC3 SCN5A PMM2 GPX1 VDAC1 C3 HUWE1 EGR1 HAP1 PLAU YWHAB DCX CALM2 VIP PROZ KNG1 LGALS3 MMP14 SLC8A1 CASP6
INTS6 CIRBP CHRM1 ATM MFN2 CSF3 IL1B TEK CTSB TP53 AQP8 TSPAN33 PIK3CD IGF1 IL6ST GABPB1 ALOX5 SIGMAR1 AGER SELE MTOR TTR RBM3 TLR2 CCR5
CCL4 ANXA1 HGF PTGIS GRM2 AIMP2 DLG4 ALOX15 NES NRG1 EMD DNM1L ABCA1 IL12RB1 AKAP12 FSD1 KCNK2 CASP12 GRAP2 CCL11 MAPK1 CD40LG CXCL12 GPNMB SERPINF2
PCNA SRC BCL2 PMM1 MPO FASLG CXCL10 MAP2K1 ESR2 TICAM1 CSF2RB NUCB2 SERPINE1 CYP19A1 HSP90AA1 MMP9 TRPM7 HDLBP F2R POLDIP2 MPRIP DBH PGP GLP1R SLC6A13
MAPK3 FSD1L STUB1 GJA1 NAIP PAK1 BAD STPG4 ADAMTS1 FGA PTK2B HVCN1 MMP2 JUN C5 CASP9 TOMM40 CAST DRD2 PRKACB TLR4 CTLA4 KCNK10 SERPINF1 ENDOG
PIK3CG PIK3CA AQP3 GRIK2 RIPK3 PARP1 ACE SLC29A1 PRRT2 MTHFR CAT BDNF SGK1 ICAM1 NFKBIA G6PD HMOX2 SLC8A3 GP1BA NDUFA13 DUSP6 SOD1 GRIN2A STC1 SLC1A2
GAL PHLPP1 TNFSF10 DYNLL1 LIF TIMM17A KDR GET1 OPRM1 STAT3 PPP1R15A HDAC9 CP TNFRSF1A CSF2 F2 DPYSL2 REST TRPV4 CCL2 APAF1 ENO2 AQP5 SLC33A1 IFNG
SLC24A2 NLN CYCS KMT2A FOXO1 CDNF NOS1 RCBTB1 PRKCA AHSA1 ABCA4 IL6 BMP6 CREB1 PRNP ASIC1 PLA2G4A MAS1 F5 SLC24A3 PRDX6 GSK3B NFKB1 NOS2 TNFRSF1B
PPARA DIABLO PRKCB CSPG4 ERBB4 PLG CTSL RBPJ KITLG MAP3K11 VPS51 TNFRSF13C SLC6A11 CRH MAPK14 TF CXCR3 SLC8A2 MBTPS1 FGF2 BTG2 PTPN1 SPP1 SLC6A1 APOE
HSPA9 IL15 S100B PPARD ANGPT2 MDH2 TRIM69 MAP2 IL17A IL18 TJP1 CCL20 HSPA8 CRK BECN1 NTN1 TH HMOX1 TXN PIK3CB GLUD1 DMRT1 DKK1 GC ZC3H12A
MBL2 SERPING1 NR3C1 C3AR1 NPPB CX3CR1 IRAK1 CLU OCLN GOLGA6A LONP1 HMGB1 MDK CITED2 MAPT CSF1R PLAT CHMP2B EPAS1 TLX2 CDK5 GFAP EPO AGTR1 HIF1A
CAV1 SOD2 MSI1 PAEP RNF19A HSPA1A CLDN5 IL1A EDN1 P4HB RETN CXCL16 ACTB IRAK4 EGLN1 LGALS1 CEBPB EHMT1 EIF3E FAS AKT1 IL17RA RET TNFSF13B SERPINB2
RELA APP BNIP3 UCP2 SLC11A2 PRKACA IL1RN SESN2 PPM1D FCN1 MAPK8 GGA3 APLN GFRA1 AQP4 NPTXR PRKCD STAT5A NOS3 TGFB1

Link: https://www.disgenet.org/browser/0/1/0/C0007786
